PIK3C2B IDG kinase ARCHS4 coexpression
Homo sapiens, Enrichr library ARCHS4 IDG Coexp

Set type: genes whose expression correlates most with the named gene across public RNA-seq samples
Resource: http://amp.pharm.mssm.edu/archs4

Genes (299):
ACVR1B, ACVRL1, ADD1, AFDN, AFF1, ALPK3, ANO9, AOC1, ARHGAP32, ARHGAP35, ARHGEF15, ARHGEF16, ARHGEF34P, ARHGEF37, ARHGEF5, ARHGEF7, ARID1A, ARID1B, ATG2B, ATP10B, ATP2A2, ATP8A1, ATP8B1, ATP9A, B3GNT3,
BAZ2A, BCL6B, BIN1, C1QTNF6, CACNA1H, CASZ1, CCDC43, CCDC85C, CCNG2, CD19, CD22, CDC42BPB, CDH1, CDH17, CDH5, CDX2, CELSR2, CEMIP2, CEP170B, CGN, CHD3, CHD4, CHP2, CLASP1, CLCA1,
CLDN3, CLDN4, CLDN7, CLIC5, CLUH, CNNM3, CNNM4, CNTFR, CPS1, CR2, CTNND1, CUX1, DAB2IP, DCHS1, DDR1, DDX17, DENND11, DGKD, DICER1, DIPK2B, DLG5, DLST, DMPK, DOCK6, DOCK9,
DTX4, DUSP8, DYNLL2, EEF2K, EEIG2, EFCAB14, EFNB2, EIF4EBP2, EMP2, ENGASE, EP300, EPCAM, EPPK1, EPS8L3, ERBB3, ERN2, ESRP2, ESRRA, FA2H, FAM53B, FBXL14, FCGBP, FLT4, FOXO6, FUT3,
FYCO1, GAB1, GATAD2B, GBF1, GGT6, GIT1, GJA5, GLP2R, GPA33, GPD1L, GSE1, GTF2I, GUCY2C, HCFC1, HCN3, HECTD4, HID1, HIP1R, HSPA12B, HTT, HUWE1, IGHA2, INAVA, INF2, INTS3,
JPH2, JUP, KALRN, KDM2A, KIAA1671, KIF13A, KIF1B, KIF1C, KIF21B, KLF13, KLF5, KMT2C, KMT2D, KRT20, LAD1, LENG8, LGALS4, LIMCH1, LLGL2, LRRC14B, LRRC24, MED12, MED13L, MINK1, MISP,
MKNK2, MLLT6, MMP15, MMRN2, MPRIP, MST1R, MTCL2, MTMR3, MTUS1, MUC12, MUC13, MUC2, MYH14, MYO15B, MYO18A, MYO5B, MYORG, MYPN, N4BP3, NCOA6, NEO1, NEURL1B, NHERF4, NHSL3, NOP53,
NOTCH4, NPR1, NR3C2, NUMA1, NXPE1, OBSCN, OGDH, P2RX5, PACS2, PAX5, PCDH1, PHGR1, PIK3R3, PKD1P1, PKDCC, PLA2G4F, PLCD3, PLCG1, PLEKHA6, PLEKHA7, PLEKHG1, PLEKHG6, PLXNA2, PLXNB1, POF1B,
PPP1R13B, PRDM2, PREX2, PRKD2, PROM2, PRR12, PRR15L, PRRC2B, PRSS56, PTCH1, PTPRB, PTPRH, PTPRS, RAB5B, RAI1, RALGDS, RAPGEF5, RAPGEFL1, RASIP1, REPIN1, RERE, RGS9BP, RHOBTB2, RHOV, RP11-283C24.2,
RP11-958N24.1, RPRD2, RYR1, SACK1H, SBF1, SCN4A, SDCBP2, SEC16A, SEMA4C, SEMA6C, SETD1B, SETD5, SGSM2, SHANK3, SHROOM3, SIPA1L3, SLC12A7, SLC22A23, SLC9A2, SLC9A3, SMPD3, SNRNP200, SORBS1, SOX13, SOX7,
SPINT1, SPTAN1, SPTBN1, SRCAP, SREBF2, SRRM2, SSPOP, ST14, STK24, STYXL2, SVIL, SYNPO, TACC2, TAOK2, TCF3, TCL1A, TEK, TEP1, TET3, TINCR, TJP1, TJP3, TMEM184A, TMEM94, TNRC18,
TRAK1, TRAPPC10, TRIM31, TRRAP, TSPAN18, TSPAN8, UBR3, UBR5, UNC13B, USH1C, USP13, USP35, USP54, VANGL2, VPS13D, WNK1, WNK2, WSCD1, ZC3H11A, ZCCHC14, ZFTA, ZNF609, ZNF664, ZZEF1
